metanephric loop of Henle development
Homo sapiens, miEAA, miRPathDB GO Biological process mature

microRNAs (4):
hsa-miR-1207-5p, hsa-miR-4467, hsa-miR-4763-3p, hsa-miR-6820-5p
